Cell type: Progenitor cell, Blood vessel
Species: Homo sapiens
Database: CellMarker 2.0
Cell Ontology: CL:0011026
Papers: Vascularized human cortical organoids (vOrganoids) model cortical development in vivo. PLoS biology 2020 (PMID 32401820)
Tissue: Blood vessel
Condition: normal

Marker genes (1):
- EOMES (eomesodermin): experiment (PMID 32401820)
